# KDM6A (lysine demethylase 6A) (part 4 of 6)

Organism: Homo sapiens
Source: GTRD 20.06
Method: at least one ChIP-seq meta-cluster of the factor in the promoter, -1000 to +100 bp from the transcription start site

Bound genes, continued:
STAG1-DT, ENSG00000275294, EPS15L1, SNAPC5, NME6, ZNF25-DT, ELOVL6, UBE2J1, LINC00240, CMYA5, RGS9BP, L3MBTL3, LRRC7, HDAC1, DEDD, ENSG00000255403, RFX5, AC139530.1, SEMA4C, CIART, CYB5R4, ENSG00000280850, ANKS3, CENPN, CNN1,
CAMSAP1, AC137590.2, PCNX1, DUS1L, ERAP2, FBXO43, CD37, B3GAT3, ALKBH5, MOCS2-DT, PRELID2, SNX29, EIF3K, ENSG00000255339, TBC1D5, RAB11B, ABHD17A, DUSP6, EIF4EBP1, UACA, COG7, PIK3R4, TNFRSF10B, DNAJB2, SNX11,
ENSG00000268163, SAMM50, F5, LINC01506, GSDMA, HNF4A-AS1, NEIL3, GCGR, WDR43, BMS1P4-AGAP5, AC104653.2, TRIAP1, ZNF706, MAST1, SNHG32, FNBP1, ENSG00000225879, CDK14, ENSG00000272772, C11orf87, TRMT112, FIBP, NUDT18, AC092068.1, ADD3,
SPECC1, BLTP3A, MT-ND2, STRAP, OLR1, AC010547.2, HERC1, TMEM222, HUS1, AC093904.1, PSMD5, EXT1, ZNF19, FBXL20, RNF216P1, LINC00853, ZNF136, PCOLCE-AS1, ZNG1E, ZNF526, TAX1BP3, ZMYM2, AC013546.1, ICMT, AQP3,
PTPN21, RNF213-AS1, ENSG00000253819, COQ8B, TMTC2, RNF224, AC007637.1, TMEM106B, ARHGAP19-SLIT1, CATIP-AS1, LRRC52-AS1, AP001267.1, YIPF3, MIR375, PCGF1, ZNF226, KDM4A, MIR4458HG, BDP1, ACADVL, EXPH5, TPPP, ENSG00000259242, ABHD8, FOXN3,
NDUFA8, LINC02408, H2BC7, AL035425.2, ENSG00000278077, LDHA, CDC25A, SPINK4, DUOXA2, DGKB, ENSG00000267699, ENSG00000272556, WWOX, HAT1, LINC01399, ENSG00000236269, PTGIS, PNMA8B, SELENOO, FAM8A1, SCRIB, DDX19A-DT, HYI, PDLIM2, SEC13,
DLG4, KCNJ6, REEP2, ENSG00000273217, ENSG00000279673, MRPL46, ENSG00000283321, CASS4, OR51E1, ENSG00000279068, DMAC2L, ENSG00000221031, PSMC3, LMO2, SLCO1C1, TBC1D25, MASTL, FHOD3, WDSUB1, ENDOD1, ZNF583, MIR4434, SLCO3A1, NME1-NME2, GRSF1,
FZD2, SACM1L, MAD1L1, PINX1, ENSG00000230570, DHRS1, PELP1-DT, AP005273.1, MIR219A1, RPS15AP1, ZNF41, CNPPD1, AL353708.1, ZNF704, STEAP2-AS1, PRICKLE1, ACAA1, TIGD7, PART1, PDLIM4, AGBL5-AS1, AL139412.1, HOXB3, NDUFS7, NAA50,
H4C3, RASAL2, SARS2, ENSG00000259943, SALL1, GK, RPLP2P4, ENSG00000225979, FARSA, GOLGB1, ATP7B, WSB2, CCDC150, MGC16275, ENSG00000280537, AC134043.2, RMP64, CPM, ARHGEF37, LAIR2, ENSG00000198106, RGS2, TBC1D17, CCDC112, ENSG00000267282,
LINC01115, PRKCSH, DHTKD1, PEX16, SNRPD3, TSACC, INCA1, ENSG00000226840, ENSG00000263809, BUB1, KCTD17, SNORD60, CCDC149, EXTL2, FMNL2, MTFR1L, WDR59, ENSG00000259164, C1orf53, CLUL1, CNOT10, TOP6BL, SBNO1-AS1, NAT1, KIFC3,
LOC124904917, GMPS, FAM151B-DT, HSPA1B, SPMIP4, PARP2, LNCOC1, AC010907.2, IFNAR2, SH3KBP1, IFT56, ENSG00000230201, C5orf22, MAP4K1, ALDH18A1, IGHVII-30-1, ZBTB37, SLC26A2, CREB5, ENSG00000272896, SH3GL2, IRX4, NUCB2, ZBTB4, DPY19L1,
ZDHHC13, PMEPA1, AOPEP, ENSG00000269921, MSANTD2-AS1, FURIN, PSMD7-DT, MMADHC, OCIAD1, MIR199B, GET1, RBMXL1, ENSG00000242111, SDHAF2, KAT6B, RBM12, SMIM20, NECAP2, MED9, NCBP3, ITGB8, NUTM2B-AS1, AC005537.1, AC018861.2, CCDC191,
LINC02018, KPNB1, ADAP1, ENSG00000239539, PIGS, HOXC13, FRAT1, SCHIP1, TPMT, PDE9A, ABCD4, AL513314.1, LOC124904411, EBF3, NFE2L2, LMLN, EML2-AS1, CHCT1, AC067930.1, ENSG00000231534, DNAJC11, RPL23AP79, CNN2, CDC20-DT, AL731684.1,
ZNF442, C16orf95, ENSG00000230952, ENSG00000251529, ZNF71, ZC3H11A, AL138831.1, TRAV8-4, GLRX, WASL-DT, CFL1P1, ENSG00000255507, MRS2, ZNF660, SINHCAF, SEC62, MIR6080, RSPO2, SPACA9, AC011468.3, S100Z, ZNF669, DNAJC24, SPRING1, PHF7,
LOC124904522, TTC36-AS1, NLN, CIMIP5, TAX1BP1, ZNF407-AS1, FUS, ASPHD1, GNPNAT1, FALEC, ZC3H12A, RPL32P30, CIT, ENSG00000233825, ENSG00000273674, RTN2, DUBR, LOC100507250, GAS6-DT, GOSR1, E2F6, ARL6, AC068205.2, MIR3661, DET1,
FAAH2, MPHOSPH9, NAF1, ENSG00000206145, YJU2B, BSPRY, AKIRIN2, ENSG00000245468, ZNF790-AS1, IL10RA, F10, TBC1D3P1-DHX40P1, PJA1, ENSG00000267653, ARHGEF17-AS1, JAKMIP1-DT, BDH1, ENSG00000215440, RALB, LPP-AS2, PDCD10, ADAT2, EIF2A, ENSG00000252850, SNORA26,
FAM185A, EPAS1, TARS2, IL7, NIBAN2, ENSG00000280734, RAD23A, DVL3, ZNF445, COL5A1, ZW10, AL358781.1, NAA80, SYNGR2, CHAMP1, ABCA2, AL161757.2, LIPT2, PIP5K1A, NVL, TXNDC5, NFU1, ZFAND2A-DT, CHD1, TFRC,
NPPA-AS1, MGAT2, RFWD3, C11orf98, UBXN10, ENSG00000270177, SLC35E1, TMEM185A, NRSN1, IFI27L1, PTK7, AC089999.1, STAG3L1, RELL1, POLR1B, NLK, NAV2, LENG1, CREBBP, SLC71A2, LYPLA2, TRIM26, CHFR, AGPAT5, ECH1,
ECI2, ENSG00000279791, TRGV8, CCDC78, ZNF486, MAPRE3, WDR12, TCIM, SAMSN1, AC012501.2, DNAJB5-DT, SNCB, IL6ST-DT, NMNAT1, GAMT, UBE4A, SPA17, LENG8, CCR3, HLA-A, ACSS1, ATP1A1-AS1, FLRT3, MRPL51, ENSG00000234509,
KNDC1, ZNF213, YTHDC1, PDK2, SNORA78, SCN3A, ALG5, MAP3K5, ENSG00000277694, LOC105371006, MXD4, ENSG00000171570, AL358933.1, ZNF318, ENSG00000266101, ITFG1, DCLRE1B, RIIAD1, LINC01354, NDUFA13, MAPK8IP3, BATF2, NDRG3, LHFPL4, STX2,
ZNF180, ENSG00000225046, RHOBTB2-AS1, TCTA, PPM1J, STK40, SH3PXD2A-AS1, GGT7, NSD2, CLDN19, ARHGAP40, MCOLN1, AC005394.1, AC005920.1, PIK3C2G, CEP55, DOHH, SPAG17, SP8, ENSG00000231547, GTF2B, C1orf122, LINC02064, ENSG00000273171, CLEC1A,
NUP50, TGFBR2, NDFIP1, UBAC2, RALGPS1, PANK2, ENSG00000271335, LINC01843, AC022509.4, CEP85, CLDN15, NOP16, GNAI1, SETDB1, ZFAND2A, CFAP418-AS1, EPCIP, CDK1, ENSG00000237854, ENSG00000258689, GCN1, SNORD49A, ROCK2, AC013394.1, UBXN1,
YARS2, FTO, BRCC3, TPP1, STAG3L4, SLC22A10, KIAA0930, ARL4C, C1QTNF6, C2orf15, VWA5B2, POLE, ANAPC4, ENSG00000275674, BARX2, MIR4513, SEMA4B, ZNF786, FLNB-AS1, ZNF649, ENSG00000269107, USP28, PITPNA-AS1, GLUD1P2, TMCO1,
CLDN1, APMAP, AL157762.1, ETNK1-DT, CENPS, LCMT1, GPN1, COX20, RPGRIP1L, IYD, KRTAP5-7, GLI3, MAT1A, MRPS34, FOXRED2, ORC1, TMEM201, LCORL, RAVER2, MINCR, AC002310.2, C10orf95-AS1, SNORD55, DCP1A, PLLP,
ATXN2L, PRPF40B, MICAL2, AP3S1, ZNF280C, IRF9, SFPQ, MRPS31, DRC1, ENSG00000271284, POLR2E, CACNA2D1, MAP3K11, RNF215, ENSG00000279212, GRHL2, TMEM69, HADHB, ZNF140, CIB1, CENPS-CORT, TMEM161B-DT, IGFBP4, C11orf91, TMOD2,
AL390835.1, DDB2, CEP350, DNAJB6, RFX5-AS1, COQ7, CNNM3, GPER1, ESPN, RTL9, ZC3H10, ATF7IP2, H2BC9, ENSG00000253618, FGF22, ENSG00000233058, PHKG1, YIPF6, HDAC11, CACNA1I, FAM110C, ENSG00000238123, ZBTB11-AS1, MTND2P40, ENSG00000200084,
PAFAH1B2, PPP2CA, GLCCI1, ENSG00000270412, AC092143.2, ZNF217, EPC1-AS1, AC007834.1, ZNF568, PPP1R13B, STRA8, LINC02714, ST6GAL1, AP002433.1, ENSG00000276538, C5AR2, ZZEF1, ASCL2, SPRED1, ACVR2B, DDX52, YPEL3-DT, RAB24, AC084036.1, LITAFD,
ARK2N, CAPRIN1, RNF40, C9orf85, ACACB, PLPPR1, TEDC2, SPCS1, SMIM13, MCPH1-DT, TSN, CD248, CDCA7L, WWTR1, ENSG00000267001, ATPSCKMT, ENSG00000283411, EFCAB13, XRCC4, IPO9-AS1, TMC4, ENSG00000262728, EMC2, CFAP144, ILF3,
VPS50, RNF220, WDR47, AC100791.1, PRAME-AS, TBKBP1, LINC03009, MIR4716, ENSG00000267334, ENSG00000224366, RWDD3-DT, ENTPD8, LRRC45, PIKFYVE, CHRNA3, FBXO5, RPA3, TRA2A, METRN, CST9, ENSG00000105793, AC135782.3, SLC25A1, ZNF37A, MIR4669,
SNX22, LRRC14, TIMM50, SLC16A1, AC012615.4, C2orf42, SIVA1, CSHL1, INGX, TSLP, NUP85, FANK1, RNA5SP60, MIR4664, TUBB3, RNU6-284P, HOOK1, MBIP, LINC01549, H2AC9P, SEC24A, GABARAPL1, ENSG00000256861, DPY19L3, ENSG00000268400,
CBX7, C15orf61, C8B, DYRK3, SNAPC2, ORC4, ENSG00000250243, DMAC2, URGCP, G6PC1, MKI67, HDHD5, ANTXR2, NRP1, ENSG00000260706, RAB18, ZNF292, CEP170B, LINC01767, ALDH1A2, DNAJC13, ATP6V1G2-DDX39B, ENSG00000228432, CWC25, JKAMP,
GRIPAP1, VGLL3, PA2G4, PGM3, KCNMB4, LINC00898, AL512288.1, TMA7, AMPD3, LINC00665, ENSG00000250770, UHRF2, DGKZ, ARHGAP11A, LINC01293, DIAPH2, CD300LB, PAGR1, SYS1, PLEKHG1, ATP13A4, MIA2, AL138831.2, AC110769.1, ZNF511,
SPICE1, NCKAP1, EPS8L3, ADAM10, SLC35E4, HNRNPA3, NUDT7, UBALD2, PCM1, SH3GL1, ATAT1, BLCAP, STK3, DEPDC4, CREB3L2, LINC02980, AC123595.2, MBTD1, C1GALT1P3, ENSG00000226652, FASTKD5, SPINK2, SMARCA5, MCM8-AS1, SPRY2,
HDAC11-AS1, MMP15, ZNF257, PRMT1, INPP5J, SEZ6L2, SLC35A5, SBNO1, ENSG00000273796, ENSG00000259753, PDE1B, PPP2R5C, TRBV8-1, MUS81, CYP4F3, SLC39A6, TXNDC17, RNA5SP283, MTSS2, PLK2, RNF216, MAN1C1, TESPA1, PAH, ARHGEF4,
CCT3, RIPOR1, MICALL2, RNF25, PTCH2, KCTD21, ENSG00000278400, FRG1BP, ANXA7, PIK3IP1, PELP1, MYSM1, ZNF470, AIP, LYPLAL1, NCKIPSD, RUSC1-AS1, PNPLA2, TOMM20L, MAF, LOC124900322, ENSG00000227813, ACAA2, NTRK2, SLC27A1,
AIDA, LOC124905134, OVOL2, ALOXE3, AMN1-AS1, CASKIN1, NYNRIN, HR, GALNT14, ATXN1L, ESYT2, ATG4B, AL136307.1, FSAF1, PIGB, RPS6KB1, FIG4, IFT54, LOC101927702, ENSG00000262587, APOL1, ENSG00000279257, CILK1, TOMM70, STK4-DT,
NPTN, BARX1, DNAAF4-CCPG1, S100PBP, EIF2AK1, RNU5E-4P, RUBCN, ARHGAP17, ZSCAN18, TRIM24, ZNF195, BPHL, ENSG00000272663, CTU1, DOCK11, IL4I1, ENSG00000253330, PARPBP, DOK7, SMOX, UBE2E3, RNF138, TSPYL2, GDPGP1, RDM1,
AC091965.1, ENSG00000273270, TP53INP1, CYB561, AC023794.5, CXXC1, ST18, ATAD5, AAGAB, BCR, ENSG00000279430, TNIP2, KCNH6, MFSD1, BICDL1, COIL, ENSG00000250599, TBC1D20, LOC105370969, CYB5R3, ENSG00000204709, FBXO21, LRRFIP1, ENSG00000250678, GNG7,
SMG1, H4C8, AC008750.5, TAP1, DNAH7, CEBPZ, ENSG00000267827, ZP1, ENSG00000269303, NSFL1C, ENSG00000257953, NUDT3, BLM, ANKRD12, KRT8P12, KYAT3, BTNL12P, SNORD26, AP005137.2, TWSG1, AC022113.1, NRF1, UBQLN2, SHKBP1, AP000769.2,
RAG1, XAB2, PXT1, AL136361.1, WDR25, LEO1, ZBTB3, CASC2, AGAP3, PHIP, YPEL2, SORCS2, QRSL1, AL034428.1, ACTR6, TCF19, GALE, KCNJ11, PTPRN, ENSG00000230832, HNRNPL, MTMR1, ENSG00000249116, MLEC, ZNF622,
FERMT2, ZBTB18, SSTR5, KLHL9, UBXN2B, MATCAP2, RINT1, ZNF266, UBL7-DT, ILF2, PIGH, C12orf57, APPBP2, ZNF274, Z97205.2, SYN1, TZMP1, MAT2A, BCKDK, CERK, ZSCAN12, AL390066.1, ENSG00000254427, ZNF891, STARD6,
HYAL2, HNRNPH3, TOM1L2, SCNN1G, FLVCR1, LOC124904634, AC114730.1, UQCC1, TENT5C-DT, NEK2-DT, TYW3, ZNF8, MYL5, AC007663.3, AL359745.1, MBL2, CFAP45, CLASP2, MMGT1, SHISA2, MALL, CNOT1, RNU6-1306P, SOS1, CTH,
LINC00652, ELP3, Z98752.4, GRHL2-DT, CCNI, ENSG00000235200, OR4K15, ID4, PKIG, C4orf33, CD55, SPTLC1, EPM2AIP1, AC104662.2, FADS1, PALS2, BAMBI, SPO11, SCML2, FREM3, RSU1, SMPD4, SCG2, WDR18, HOXA1,
ENSG00000282996, TCERG1L, THAP5, PRMT5-DT, SOD1, CRACR2B, ICAM2, ENSG00000214145, CCDC177, NUP133, MIR5091, RAB11FIP1, MIRLET7G, FARP2, TUBA4A, MAN1B1, PIGZ, UPF3A, AC090826.2, FHIP1A, RPL21, KIF13B, CCNO-DT, CPSF4L, ENSG00000243280,
PDCD6IP, GUSBP1, HM13, ARNT, ZSWIM7, CDK19, ANG, CDC34, CTBP1-DT, XXYLT1, KIZ, ZNF451, ENSG00000269968, PCBP2, MCL1, MREG, TARS3, ATP2C2, PCSK4, FBXL8, SLC14A2, CPLANE1, ZNF155, S100P, PPIF,
OTUD6B, FAT1, ACTR1A, TPM2, ENSG00000270024, QTRT2, STRIP1, GCAT, ENSG00000242759, ENSG00000261242, ZCRB1, PPM1L, IGHMBP2, DCAF5, LOC101927993, CFAP276, TRAV2, SNRPG, PEMT, PTGS2, CCNJ, PLEKHG3, TAF15, GLE1, RAD50,
SNHG11, ENSG00000255568, PMF1, EP400, ENSG00000274760, AC010761.2, AC097532.2, SLEAR, ENSG00000152926, HTT, Metazoa_SRP, ENSG00000268080, AGO3, ESCO2, SIRT2, POU3F2, COA6-AS1, RABEP1, ROPN1L, ZNF517, POLR2LP1, MROCKI, SCYL1, EPB41L4A, PREX1,
PSMD14-DT, GTPBP3, CASP8AP2, CTC1, POLR2C, SEC23IP, AL357127.1, RORC, PRKCH, AC068418.1, RBSN, STAG3L5P, NR1D2, ENSG00000262294, CRYAB, AL162595.2, LIN7C, FANK1-AS1, CARD10, RC3H1, CEP152, ILF3-DT, TPGS1, NPPC, FNBP1L,
PIDD1, PLPBP, ARHGEF10L, CDKAL1, TNKS2, CLPP, MTRF1, LOC100421751, SCN4A, DBF4B, PTPRG, SH3BGR, SLFN11, ENSG00000268784, RANBP3-DT, ARMC10, BEND6, RRAS2, ISYNA1, CHKB-DT, AQR, SEPTIN9, NOVA2, CRIPT, ZNF837,
ZFP1, PALS1, PRDX5, ITFG2-AS1, CASP7, PKD2, MIR23A, UBA1, GALNT3, AC006157.1, PLAC1, ASB9, PALD1, RABEPK, NUDT15, VCF1, POLL, SLC2A11, KDM6B, AAMDC, ENSG00000233225, ENSG00000268510, MARCHF9, NUP188, DEMA1,
TDRD10, ENSG00000270673, SACK1H, BEAN1, ENSG00000233547, SPDL1, GPR35, ADGRG7, HNRNPK, YTHDF2, ACTN4, CCNL1, PHYKPL, UBAP2, AL450468.2, LINC03064, CZIB-DT, VPS13D, EXOC1L, ABHD6, RAB11FIP4, EHF, SELPLG, TDRKH, RPS6KA3,
YBX3, ENSG00000245552, RNU6-92P, ENSG00000260281, MYO5B, LINC01280, PSMA6, ADORA2A, ENSG00000267740, CCDC144A, SMG7-AS1, TERB2, CEP68, AC138466.1, ARG2, BTBD1, RPL18A, AC108449.1, HMGCLL1, FAM111B, ENSG00000282527, TRPC4AP, CENPBD1P, AL355310.1, ENSG00000236848,
PLAAT5, CSTF2T, TMX2, U91324.1, NAALADL2, HTT-AS, TAF1D, MAP4K3, ZNF674-AS1, ZNF862, ZSWIM6, MIRLET7I, RABL6, LOC102724594, CMTM3, VIL1, TM7SF3, NEDD1, ENSG00000253257, DNAH11, ATP6AP1, RAB5A, TXNIP, SPIN3, KDM2B,
TMTC3, RSRC1, PRDM10-DT, TRBV20OR9-2, ZRANB2-DT, GABRB2, PLEKHG6, BRD10, MT-ND4L, AP5M1, FAM133B, NOTCH2P1, ENSG00000176700, CACHD1, AKAP1, KCNJ16, PDGFA-DT, MIR3928, MAB21L4, BRK1, CA8, CPAP, CPVL, LOXL3, HAUS3,
TGOLN2, STRADA, LINC01547, RNF24, AC026691.1, EXOC8, MAP3K3, ELK4, MRFAP1L1, PURB, KBTBD11-OT1, POU2F3, SLC12A9-AS1, MRPL10, CLASRP, ENSG00000264772, TTLL3, NEK4P2, AP000944.1, CELSR1, MAPK8IP2, PI16, NELFCD, AC010761.5, PDIA3,
CRY2, COTL1, LSM14B, MIR6508, FGF11, BASP1, RTBDN, IGF1, AJAP1, ENSG00000145391, IL10, MIF4GD-DT, PCIF1, RPL24, LNPEP, ARHGDIB, FSIP1, MBTPS1, AL160291.1, TNRC6C-AS1, IFT25, OASL, EXOSC4, TMX1, AC099508.1,
AF129408.1, MPV17, GSK3B-DT, ENSG00000265758, XBP1, CIPC, MIR1205, ABCB4, LOC105369167, NRBP2, AFP, LYPD6, VARS2, RIDA, VAMP1, LOC105379109, WARS1, SETD3, ENSG00000236053, ENSG00000249881, AC018638.7, KIN, TPST2, ARHGAP22, AC015912.1,
B3GALT9, CYS1, CCNB3, ENSG00000259066, ENSG00000260714, ATF4, HNRNPDL, ENSG00000254279, ORAI2, SLC8A1, ENSG00000232212, MRPL54, NT5DC2, KIAA0825, GAS1, CIBAR1-DT, ASAP1, LINC01431, MFAP3, MIR1286, PTPRU, KCTD16, SIMC1, HNRNPA1P49, VCF2,
ZSCAN16-AS1, CEMIP2, ENSG00000249572, CACNA1A, RBBP4, R3HDM4, EMC9, DAGLB, ARVCF, SERBP1, ENSG00000256159, ENSG00000270344, CRAT, ENSG00000246560, CLCN4, MIR5700, ZMYND12, FYRD1, SEC61B, CDYL-AS1, AL360270.3, ALKBH4, SLC35B1, OAS3, MND1,
ENSG00000275613, ARSD, TRA2B, GZMA, ENSG00000231802, ENSG00000237945, SPOCK2, DCTN5, ENSG00000277035, S100A2, ABI2, SHPRH, ARL13B, PRR5, ZFPM1, GNB1-DT, PCNX4-DT, HYI-AS1, KCTD12, TMEM263-DT, PPP1R37, DYNC2I2, CCT7, ANKRD9, VMAC,
CEP70, NMBR, CFAP184, UCKL1, ANKHD1, UBE2L6, IFT88, MAPKAPK5, TBC1D32, LINC00933, FRA10AC1, ELOVL1, ENSG00000276528, TRIM69, MIB1, AC064807.3, FAM234A, PLEKHB2, DNAJC19, GABARAP, TM4SF5, TGFBR1, ASCC3, ENSG00000228265, TCP11L2,
ELMO1, ZCCHC7, SCN7A, CCDC124, PRR9, TLE4, ENDOG, VMA12, ENSG00000279048, PRELID3B, ENSG00000224128, TMEM255B, KATNIP, ZNF460-AS1, HDAC4-AS1, FLOT1, SSBP1, KDM2A, NT5DC3, EXOC7, PRRT1, REEP5, LARP1B, AP002761.2, TMEM210,
INHBE, ZDHHC11, LOXL2, C6orf118, YAE1-DT, GPR75, RPL37, MTMR10, ZFAND3-DT, AC079414.3, LINC03008, H4C1, ZNF75D, PDP1, ENSG00000197182, BRD8, TCF25, CCDC125, CCDC157, PWWP3A, TMA16, LMBRD2, CARS2, SF3B3, NPDC1,
GOT1-DT, ENSG00000273004, FRMD4A, LCK, ZCCHC8, ZMPSTE24, HDAC5, RNU6-287P, LRRC8D, HSD3B7, ZNF295-AS1, DENND6A, ENSG00000228293, NAGA, PLS3, POLR3E, SPEF1, MARVELD2, ENSG00000279407, IPMK, DSG1-AS1, STX18, PDHX, TIPRL, GCSH,
MANSC1, AC002128.2, AKAP13, CRY1, HOXA3, TMEM65, FAM171A2, SNORD32A, DTX1, MEN1, ENSG00000260479, COL18A1, SF3B6, LINC02945, GPNMB, KMT5B, C1orf54, RN7SL132P, ENSG00000244300, MID1, ZNF83, NAGPA, RAB6C, RPL4P6, COMTD1,
TMEM60, TBC1D16, SARDH, EFTUD2, PAPOLA, CDH18, AIFM2, RAD51AP2, ZNF726, PRPF38AP2, METRNL, TMEM200B, DHPS, ALDOA, ENSG00000231113, L3MBTL1, BLOC1S5-TXNDC5, MTMR12, SNAI1, JAG1, NCOA4, ZNF563, CNBP, GOLM1, SPTSSA,
NME2, KDSR, LINC03235, MRPL28, HPS1, CD47, MIR4519, YLPM1, ENSG00000278217, RPS12, ENSG00000233483, PAM16, PCK1, ZNF425, TOM1, ENSG00000267265, PLSCR1, OGDH, FOXD3, NEK5, SRD5A3, HNRNPM, LOC100288637, ENSG00000269533, NOXA1,
FNTA, PPP1R2, PDLIM7, MRPS21, PLK1, KBTBD8, STK32C, KCNB1, MACROD1, SNRPE, PCAT7, ZIK1, DDX31, PHF20L1, NIFK-AS1, SKOR1, EZH2, ARHGAP5, CC2D2A, ENSG00000225727, USP18, ENSG00000228917, RNF26, ATP6V1F, COA5,
KLK8, THNSL1, GABRB3, IDH1-AS1, LL0XNC01-250H12.3, ZNF740, FNIP2, GPR176, B3GALT5, SCOC, PIK3CB, Z99943.1, CKLF, ENSG00000266865, MTMR14, MIMS2, DLEU2, AC069185.1, IFT81, RND2, NBPF3, PTRH2, OTUD4, JUN, AC100797.1,
CACFD1, NFATC4, TSPO, THEM6, ZNF672, SCN3B, BUD13-DT, USF3, ENSG00000144785, GCC1, ZNF594-DT, ZNF765, PIGQ, EI24, MDK, AC116366.1, HMGCL, ARSA, UBA7, NPM1P40, ALKBH3, IER5L, ACADM, CLK2, ZC3H8,
LOC100422188, MYADM, GARIN5A, MZT1, SYNGR1, C18orf32, ENSG00000240050, ENSG00000231856, SAP30BP-AS1, TOP1MT, ZNFX1, SELENBP1, DYNLRB1, SORBS3, ZNF767P, ZNF33B, SH3BP1, AL354707.1, GEMIN6, ENSG00000267477, LOC124903387, TESC, C9orf50, SOCS7, NDUFS6,
KRR1, AFMID, FAM168B, ENSG00000273049, AL592402.1, ZNF768, BTBD17, TMEM266, FBXO34, APELA, ASIC1, PHF11, SLC2A8, TRRAP, BTBD9, SH2B1, KCNMA1, SMAD4, VPREB1, PSMF1, BCL6, ISG15, AC009495.3, MINK1, ATP8B4-AS1,
PGM2, DSCAM-AS1, WBP2NL, MIR3912, DPH2, NCBP2, DSEL-AS1, WNK4, PLIN3, QTGAL, TIGD2, ENSG00000261029, RN7SL473P, INPP5D, ZNF682, TTC19, NR4A1, KLHL12, KMT2E, ILRUN, LINC02747, C11orf68, PLEK2, P4HA1, PTMA,
CASP9, ASTN2, ARPC1A, MTHFD2L, ZBTB8A, ACTN3, ZFAND6, AC022336.2, AC025259.1, PPAN, ENSG00000228737, EWSR1, IFT80, RUMY1, PPP4R3B-DT, TFF1, CCDC83, DYNLL2, NAGK, LINC01569, CPSF2, BIRC6, LINC01600, TFB2M, SRP54,
FRMD4B, LEAP2, PRMT7, ENSG00000168746, ZSWIM4, AL162258.2, MIR191, ENSG00000255292, RPS15AP29, IL17D, DISP1, MRE11, ATP2A1-AS1, LDC1P, PROM2, E2F3, R3HDML-AS1, ENPP4, HOXA5, GMFB, ENSG00000278382, PDE4DIPP6, PAQR3, PRMT6, MIR4733,
ANKHD1-EIF4EBP3, ENSG00000230695, GMNC, LINC02749, MRPL55, ENSG00000230438, EIF6, GEMIN4, SYPL1, MIR4540, GMPR, PRR14, ZNF702P, USO1, AL355803.1, CYC1, CCBE1, BZW1, TRIM23, TIMMDC1, NXN, CLUH, ADGRF3, ENSG00000235790, MNMIP1,
OIP5, ART5, HSPG2, SNAI3-AS1, POU2F2, NMRAL2P, BOLA3-DT, ENSG00000268230, AC105345.1, PIF1, HECTD1, MIA2-AS1, SCAMP3, TMEM109-DT, HAUS4, ENSG00000226445, ZSCAN16, GABPB1, CPSF3, HECW2, ELOA-AS1, COX10-DT, SESN1, LOC124903931, CCNT1,
RAB36, ENSG00000176659, TMEM87A, POMP, LOC100507053, HIP1, COL9A3, AC006213.2, TBC1D31, ARSL, ENSG00000255968, CKMT2-AS1, ENSG00000227383, SPPL3, IFIT3, CTNNA2, BORCS5, MIR5707, BCL2L11, USP22, ENSG00000240002, PATZ1, ARSG, NAA30, CCNDBP1,
ENSG00000279584, RAB40B, COMMD1, SEMA7A, NF1, ENSG00000245281, ENSG00000225511, ENSG00000220347, ALYREF, ENSG00000256748, CETN3, SENP5, DHCR7, POLR2K, MBTPS2, EIF4E2, ITGB1BP1, ENSG00000183674, ADSL, CCDC87, MYH14, DNM2, AL139288.1, DNAJB13, MIR5087,
LINC00896, ENTPD5, CXorf38, ENSG00000206549, ENSG00000238344, HIVEP3, SEMA6A, ZNF805, EARS2, ZBED11, AC025810.1, ENSG00000267751, ING1, ACKR2, PKDCC, ENSG00000224032, G6PD, TSEN15, PKD1, ZG16B, NOS3, GRB2, TP53RK, TRIM36, LIMS1,
BICRA-AS2, ENSG00000274397, MT-TA, KCTD10, ENSG00000223503, SLURP1, ARMCX6, HSPA1L, TANGO2, DCAF11, WRNIP1, AL691482.3, GARS1, C12orf43, GLUD1, USP16, ENSG00000177337, ENSG00000249679, NMUR1, IGF1R, EXO1, ABHD11, AC074044.1, AGMAT, SCG5,
AP003119.3, ESR2, GCC2, HLA-L, PITPNM2, PIEZO1, DNAAF19, PLXDC1, GDPD1, PRRT1B, NANP, ENSG00000233383, LOC101928565, PCSK9, TMC7, KMT2B, ZSWIM1, PRKAA2, PDZK1IP1, PEAK1, SLC4A3, ATP8A2, SYTL5, SEPTIN7P9, HDDC3,
ZCCHC17, COPZ1, SF1, CSNK1A1, RNU6-8, IPO9, RPF2, ENSG00000267642, RN7SL160P, SEPHS1, APAF1, AC135050.5, BAHCC1, LIG1, TRMT61B, AC078802.1, ENSG00000232185, FBLN1, CSTF1, ENSG00000255182, LINC02652, NFATC2IP, AC005606.2, SKA1, RIBC2,
ATP6V1A, RNA5SP477, AC004233.2, TPST1, C17orf75, RPL26L1-AS1, ENSG00000233396, CNEP1R1, SAMTOR, CFAP298-TCP10L, AC100791.2, TUBA3FP, LMNTD2, ZNF606-AS1, ENSG00000203441, LINC02280, BLTP1, TMEM40, C15orf62, ZNF322, MICOS10, ENSG00000235945, RFX4, IL18RAP, FASTK,
ENSG00000254010, LINC02175, LINC00467, RNF19A, ACSM2B, CT45A1, MFF, RFX3, SMPD1, RPP40, ENSG00000232298, ATP8B1-AS1, PLEKHG2, RFX2, ADAMTS19, CDCA4, ATAD3B, APOB, ST6GALNAC2, HOXA10, C12orf76, TFR2, AC007250.1, TMEM14B-DT, EDA,
FRAT2, AC104695.4, GADD45GIP1, DUSP3, TINAGL1, AL139286.2, ENSG00000280904, ARL4D, ZNF512B, POMGNT1, ENSG00000247199, ZDHHC5, TSLIG3C, ARMC2, MAMSTR, CYP1A1, TMEM132A, SLC34A3, PRR14L, MBD4, CREG1, AC010735.2, ENSG00000269054, B4GALT2, NDUFC2-KCTD14,
SH2D6, SHQ1, YPEL4, CFLAR, RAB9A, BRD3, EHBP1, TMEM147-AS1, NUMA1, C1QBP, AL590068.1, BCAM, CLDN3, BIRC2, SLC39A9, ZNF331, NME7, LTBR, PARD6A, OSGIN2, TDG, ZNF763, VWA7, BSN-DT, SCARNA13,
CYSRT1, IRF7, IL16, CERCAM, RRBP1, COPE, XKR9, FBF1, LHX6, MMRN2, KDM4C, MORC3, ZNF668, ZNF816, MOB1B, SNRPF, RRM1, ABCF3, MLH1, SULT1A2, ATP5F1B, PTP4A1, INSIG2, DTX4, SH2B3,
PIR, USP54, GATA3-AS1, NXPH3, RIPK4, LINC01890, RAD23B, ENSG00000263551, LCOR, CNOT12, EIF2S3, NREP, ANKRD13A, ENSG00000245910, B4GALT3, RNF149, RHOG, CEP164, CELF3, ZNF746, AC002310.4, FUCA1, SLC4A7, TAB1, ZFPL1,
KATNB1, RHOT1, KRI1, AGFG2, QSOX1, DGKD, ENSG00000270299, FBXL12, AC107884.2, GTF2A2, ARFGEF1-DT, ZNF433-AS1, SRSF7, NAGPA-AS1, NFIB, ARMC5, CASD1, ENSG00000261595, EEF1A1, PPP1R3D, ACTR5, ACVRL1, ENSG00000277502, LRIG2, YTHDF3,
ZNF304, ATPAF2, TMEM9B, AC012511.1, C11orf65, EIF2AK4, LOC105369147, NDUFS1, CHEK2, PPFIA3, UBE2I, TLCD5, SNU13, PITHD1, GAB1, CAND2, RCAN1, SNAPIN, KLHL11, CDK11A, RN7SL570P, IL13RA1, ENSG00000261427, ENSG00000167774, TIGD6,
USP37, HRH1, SH2D5, RBM26-AS1, ENSG00000231468, ERC1, RPRD2, ZNF460, ADPGK, CPNE7, FUT4, COBLL1, FADD, URI1, PCNX2, POFUT4, SHC1, DCTN4, LINC01191, STPG2, ENSG00000282804, HMG20A, TCEA3, ZNF77, ARAP2,
ENSG00000260874, TPRG1, NSUN5, SEC24C, TMPRSS11F, ACP2, METTL22, ING2-DT, HDAC6, AC079336.1, ENSG00000230124, CCDC8, LRRC57, USP11, MAP7-AS1, ZNF598, XPO1, ABCC2, FKBP7, RNVU1-19, PCED1A, AC093503.1, LINC01012, EPHX3, KCNQ1OT1,
PPP3CB-AS1, SNHG3, SYT12, LRRC71, FHOD1, ZFYVE19, ENSG00000258186, ENSG00000263237, TXNL4A, KRTAP12-3, WNT1, SEC14L1, OPA1, AC092117.1, HNRNPD, CCDC71L, CEP126, METTL24, PDK3, ETFA, BZW2, MIDEAS, BIN1, SNORD33, GRIN1,
SLC38A9, MATN1, MELK, FABP5P3, KCNIP2, CASK, STARD10, AC133634.1, LINC00539, DXO, ENSG00000259709, ELP5, NET1, SCAI, RBFOX2, CALD1, TMEM126B, ENSG00000227543, PSTPIP1, ACTG1P25, ZNF57, RBM48, TRIM5, KRTAP5-5, LSM6,
PPP4R2, HAUS7, TRPV4, ENSG00000186184, WASHC2FP, MAP3K14, UTP15, ATXN1, DPH6-DT, MT-CO2, INAFM1, SMARCA2, MECR, PRKACB, ZDHHC24, DNAH10, SMC6, ENSG00000258179, PTP4A3, ARMH3, SRCAP, PPHLN1, NYAP1, JMJD1C, TMEM223,
CSNK1E, CRHR1, ENSG00000283224, RCAN3, PHF20, PDLIM1, TMEM128, C8orf88, AL031432.3, TMEM115, MSH2, ENSG00000248050, AP006287.2, SYNRG, ACSL6, CDH5, ENSG00000257839, AC087620.1, GCA, PIP4P1, NIPA1, AL121761.1, NAV1, ACSL5, NUDT1,
U2SURP, AC106791.2, UBE2S, AC010731.2, GAD1, MALRD1, RPL10P15, MIR4482, GHET1, TYMS, AL360268.1, LINC02453, ZNF428, ZNF324B, SLC8A2, PICART1, ENSG00000276576, MIR3659HG, SHISA5, TMEM191C, DRG2, ENSG00000258539, RHOT2, C1orf116, GPC4,
RPS24, AL355075.3, SLC2A1-DT, MACIR, ZC3H11D, BROX, WDR83, RNY1P1, POLE3, PROSER2, KANSL3, LBX2-AS1, STEAP3, RAB30, GPHRB, AC211433.2, TAF1A, H2AC4, BMS1, LINC01315, NCAM2, WIZ, FASTKD1, PASK, RFNG,
ZNF354B, TMEM139, ERF, MPRIP, USP13, SNAP47, AC006483.2, HLA-DRA, TMEM260, BRIX1, CCNQ, EXO5, MYO1B-AS1, GASK1A, VDAC2, FRRS1, TCTN2, FKBPL, LIN7A, RTL6, AL109811.4, ENSG00000255198, CCN2, SLC13A5, CLPTM1L,
ELN, DKK1, IMPACT, NKD2, AGA, WDR83OS, PDXK, SEH1L, MIR4277, SUPT7L, CDC27, MORN1, ZNF222, POLR1E, CIRBP, RNU7-195P, ACO2, MYCBP2, GAS2L1, DGLUCY, LINC02983, TTC21A, ENSG00000242162, POLR1G, CCDC28A-AS1,
Z94721.1, CDK7, AHRR, CCDC127, GPD2, SNRNP200, WNK3, ANO3, SLC25A5, CLYBL, H2AZ2, HMGB1, PLCH1, PIGV, MARCHF10, LINC01132, NOM1, RHOBTB3, SDCCAG8, FLJ38576, RNU2-37P, TPD52L1, MIB2, ZBTB9, C6,
GTF2A1-AS1, LOC101929566, ACSS3, AC119427.1, CYB5D1, SOX9-AS1, DNAAF4, TRAF3IP2-AS1, ENSG00000169084, TMEM97, AC027601.4, P4HA2, ARIH2, LOC100533631, SELENOP, RHOC, RPE, ACYP1, FEM1C, AC008735.1, CCNK, DDI2, UBE3A, DRG1, ENSG00000247699,
CATSPERQ, LMAN1, KLHL32, KCNJ10, AC233280.1, NUP107, SRRM3, XTBD1, MACO1, Z93930.3, TMEM11, MPIG6B, CHP1, SLC5A11, WFDC21P, TLK1, ACTR3C, SNORD42B, NAT10, GLB1L2, PDGFRB, HOXA6, TAL1, ZNF559-ZNF177, KLHL20,
MYO1B, RPS18, GPD1L, ADGRL1, RABGGTA, FAM234B, HDAC2, RAPH1, UST, TMEM86B, ZNF503-AS2, ENSG00000248121, ENSG00000259953, AL359182.1, ENSG00000255136, MALSU1, CD63-AS1, RBM43, AK4, ENSG00000263219, BLOC1S1, HERC6, NECTIN2, AC016773.1, ISCA2,
PRKAB1-AS1, AC126696.1, AC078883.2, SERP1, ROBO2, AHI1-DT, MIR3195, SLC25A45, CD22, ARRDC3, SZRD1, ENSG00000231584, PER2, ALOX5AP, GON7, FBXO3, CHRM1-AS1, H2AC13, RNA5SP146, DIMT1, TGFB1, IRX3, ENSG00000281010, NR4A1AS, RPL27,
AC013726.1, EXOC3L1, ANO8, CFAP20, RPS20P28, ZNF777, SREK1, DLST, ENSG00000218018, RNF32-DT, ZNF230, SERTAD3, ABHD13, ANGEL2, RRAS, UCP2, CEP131, RNF123, ACO1, HLF, ENSG00000276609, AC078850.2, ZNF687-AS1, ENSG00000244619, SHFL,
EIF4G2, ENSG00000238058, GNAI2, PSMG4, ENSG00000283253, GIHCG, TSPAN6, NSL1, MYO1D, SLC10A7, MIR3124, GTF2IRD1, TSSK6, SLC44A4, NAIF1, MIR4437, ALOX12B, DGKA, SH3YL1, WHSC1L2P, RECQL4, ASB6, RGMA, AL451085.1, TWSG1-DT,
DOK1, ENSG00000140650, AC004257.1, MMS22L, TTLL7, PLXNB3, CFB, LOC105374971, SULT4A1, PEBP4, AL139035.1, KIAA1143, MCUB, COXFA4, SGO2, CORO1C, CCDC162P, DESI2, ZBTB33, DGCR2, SLC25A11, LINC01350, U2AF1, NTN4, TBCEL,
BEX2, FRG1HP, AP1G2, TLN1, YWHAE, ENSG00000229473, EPC1, ENSG00000256206, HEXD, FAM229A, HAX1, HOXD8, CHCHD10, NDUFB2, FUT8, TMEM33, TRPT1, DECR2, ENSG00000283549, DDB1, RNU12, GTF2IP12, ZMIZ1-AS1, ENSG00000231147, PEX14,
SNX17, IL17RD, ENSG00000225446, NFKBID, RAB11A, ZNF221, ZBTB42, SBDS, ABHD14B, ENSG00000260282, MIR7155, TAP2, MIR4525, ILK, GOLGA8A, PGRMC1, TXNL4B, GJB1, ANKRD18B, AC005785.1, CYLD, DYRK1B, SNHG25, ANGPTL1, CCDC74A,
ETNK2, ZNF687, USP2-AS1, LINC02361, RP1, PLEKHA6, PNISR, AC114488.3, VSIG1, AL807757.2, NHERF2, INPP1, ZSCAN9, ENSG00000224418, GLUD1P3, ENSG00000238048, RNF19B, STK35, ADSS1, RN7SL444P, KIF27, ENSG00000263620, RNU6-563P, RSRC2, ENSG00000277108,
DCLRE1C, PTBP1, MPI, SREK1IP1, TWF1, ASB7, AL121944.1, MTX3, UBXN11, LINC02863, LINC00870, CHURC1-FNTB, BOLA1, SHB, MED20, PPP1CC, PGAP3, SLC35A4, CNPY4, LINC00472, RBM15, TRAPPC10, GHRL, AC091212.1, GMFG,
PURPL, CCDC51, WDR53P1, LPAR6, ZNF446, EMC4, DNPEP-AS1, TRAF4, LOC102724551, ZNF845, MORN5, CLP1, PRKCD, FBXW8, AMOTL1, ENSG00000232599, SERPIND1, FERRY3, DNMT1, GSTO2, ENSG00000267314, ZNG1A, ANKRD1, AANAT, GMPR2,
FHIP1A-DT, EHHADH, SUPT16H, RMST, PGR, ENSG00000260018, FTSJ1, PIAS1, LINC01278, INPP4A, ENSG00000259053, CORO2B, CAPN10, PATL1-DT, PSMD12, ZNF234, ENSG00000227160, MADCAM1, NDUFS4, C1RL, ETV6, SUCO, MMP16, GANC, SH3RF2,
GBA1LP, PLCG1, CALCOCO2, AC010319.3, KCTD14, HDAC10, DSC2, LRRC17, AHNAK, NOP53, TRPM1, ENSG00000260914, ACP6, NRDE2, INKA2-AS1, CPLX2, DCAF7, NCAPH2, LLGL2, ZNF699, HOXA2, AC004908.2, ZNF485, PCNX4, AC145124.1
